Disease: PELGER-HUET ANOMALY WITH MILD SKELETAL ANOMALIES
Species: Homo sapiens
Database: Rat Genome Database disease ontology annotations
Description: A disease characterized by abnormal nuclear shape and chromatin organization in blood granulocytes (PHA), short stature, and mild skeletal anomalies.
Identifier: DOID:9009255
Synonyms: PHASK; REGRESSIVE SPONDYLOMETAPHYSEAL DYSPLASIA; rhizomelic skeletal dysplasia with or without Pelger-Huet anomaly; SKPHA
Parent terms: is a bone development disease; is a Pelger-Huet anomaly
Evidence codes: IAGP association of genotype and phenotype

Genes annotated directly (1):
- LBR (lamin B receptor): IAGP from ClinVar; IAGP from OMIM; IAGP from ClinVar PMID:18382993; 4 more
